CYTOR
Homo sapiens, miEAA, miRTarBase mature

microRNAs (2):
hsa-miR-138-5p hsa-miR-376c-3p
